# scimitar syndrome

Organism: Xenopus tropicalis
Source: Alliance of Genome Resources disease annotations
Evidence codes: IEA electronic annotation

A congenital heart disease that is characterized by partial or entire anomalous curved venous drainage of the right lung to the inferior vena cava, association with variable right lung and pulmonary artery hypoplasia, dextraposition of the heart and an anomalous systemic blood supply to the ipsilateral lung.

Associated genes (2):
- ift88 (intraflagellar transport 88): implicated via orthology, IEA based on Ift88 (Mmu)
- pdgfra (platelet derived growth factor receptor alpha): implicated via orthology, IEA based on Pdgfra (Mmu)

Identifier: DOID:4297
Synonyms: anomalous pulmonary venous return; APVR; congenital venolobar syndrome; Halasz syndrome; hypogenetic lung syndrome; mirror-image lung syndrome
Parent terms: is a congenital heart disease; is a vascular disease; is a syndrome; is a lung disease; is a Vascular Malformations; is a Respiratory System Abnormalities
